Set: PMC4077731-pone.0100827.s005.xlsx-Table S2 AKT Gene List-Validation Akt Pathway Gene List AKT1
Species: Homo sapiens
Database: Enrichr library Rummagene kinases
Study: PMC4077731
Set type: gene sets mined from supplementary tables of open-access papers
Resource: https://rummagene.com/

Genes (67):
MAPK8IP1 PDK1 HSP90AB1 IRS2 FGFR3 ACLY CDKN1A TRIB3 CCND1 TP53 AKT1 GAB2 PDGFRB SSB GSK3B NRAS CHEK1 PPARGC1A CDC37 GAB1 PDGFD EIF3G KRAS MAP3K5 FOXO3
EIF3H TSC2 EIF3E PIK3CA PKN2 CFD HIF1A SRSF1 PIK3C2B ATXN1 HSP90AB3P GAB4 PPP2R1A HSP90B1 PDGFC TSC1 INPP5D KDR PPP2R2B PIK3R1 EIF3B PALLD EGFR RAF1 IRS1
BCL10 PDGFA FYN PKD2 FGFR2 PHLPP1 EIF4EBP1 EPAS1 SYK TWIST1 SORBS2 WNK1 HSP90B2P VIM GRB10 EZH2 CDKN1B
